Organism: Drosophila melanogaster
Source: FlyEnrichr library Anatomy GeneRIF
Set type: genes linked to the term through PubMed papers that mention both

Genes (9):
- hh (hedgehog)
- dpp (decapentaplegic)
- Marcal1 (Marcal1)
- rn (rotund)
- Mmp1 (Matrix metalloproteinase 1)
- hth (homothorax)
- bi (bifid)
- Ubx (Ultrabithorax)
- Dll (Distal-less)

Gene list: haltere
